Transcription factor: ceh-48 (One cut domain family member)
Species: Caenorhabditis elegans
Database: TransmiR v3, literature

Activated microRNAs (1):
- cel-mir-80: PMID 18794350
